Autoimmune thyroid disease
Rattus norvegicus, miEAA, KEGG mature

microRNAs (2):
- rno-let-7i-5p
- rno-miR-21-5p
